Phenotype: abnormal m. rectus abdominis morphology
Species: Xenopus tropicalis
Database: Xenbase phenotype annotations
Description: Any unspecified morphological anomaly of the m. rectus abdominis, such as, for example, abnormal shape or colour.
Identifier: XPO:0102928
Synonyms: abnormal morphology of m. rectus abdominis

Genes whose perturbation gives this phenotype (1):
- ctnnd1 (catenin delta 1): CRISPR PMID:32196547
